Gene list: ovarian cancer
Organism: Homo sapiens
Source: Enrichr library OMIM Expanded
Set type: genes associated with a disease
Resource: http://www.omim.org/downloads

Genes (89):
- HNF1B (HNF1 homeobox B)
- FUS (FUS DNA/RNA binding protein)
- IGF1R (insulin like growth factor 1 receptor)
- CSNK2A1 (casein kinase 2 alpha 1)
- RRAS2 (RAS related 2)
- CREBBP (CREB binding lysine acetyltransferase)
- ARNT (aryl hydrocarbon receptor nuclear translocator)
- CGA (glycoprotein hormones, alpha polypeptide)
- APC (APC regulator of Wnt signaling pathway)
- GTF2B (general transcription factor IIB)
- AIP (AHR interacting HSP90 co-chaperone)
- ARHGEF4 (Rho guanine nucleotide exchange factor 4)
- SMAD1 (SMAD family member 1)
- DRD1 (dopamine receptor D1)
- LHCGR (luteinizing hormone/choriogonadotropin receptor)
- HNF1A (HNF1 homeobox A)
- CSNK2A2 (casein kinase 2 alpha 2)
- CDK1 (cyclin dependent kinase 1)
- BRCA1 (BRCA1 DNA repair associated)
- HNF4A (hepatocyte nuclear factor 4 alpha)
- MEN1 (menin 1)
- OVCAS1 (Ovarian cancer, epithelial, susceptibility to)
- PLAG1 (PLAG1 zinc finger)
- ADRB2 (adrenoceptor beta 2)
- HDAC2 (histone deacetylase 2)
- DIRAS3 (DIRAS family GTPase 3)
- CEBPA (CCAAT enhancer binding protein alpha)
- KPNA2 (karyopherin subunit alpha 2)
- JAK2 (Janus kinase 2)
- CREB1 (cAMP responsive element binding protein 1)
- ERBB2 (erb-b2 receptor tyrosine kinase 2)
- PTGIR (prostaglandin I2 receptor)
- AKAP13 (A-kinase anchoring protein 13)
- NFKB1 (nuclear factor kappa B subunit 1)
- HMGA2 (high mobility group AT-hook 2)
- BRCA2 (BRCA2 DNA repair associated)
- EGFR (epidermal growth factor receptor)
- SEPTIN9 (septin 9)
- PPARA (peroxisome proliferator activated receptor alpha)
- ADORA2A (adenosine A2a receptor)
- POU2F1 (POU class 2 homeobox 1)
- CDH1 (cadherin 1)
- BUB1 (BUB1 mitotic checkpoint serine/threonine kinase)
- GIPC1 (GIPC PDZ domain containing family member 1)
- EP300 (EP300 lysine acetyltransferase)
- IQGAP1 (IQ motif containing GTPase activating protein 1)
- ADCY5 (adenylate cyclase 5)
- CXCR2 (C-X-C motif chemokine receptor 2)
- TFAP2A (transcription factor AP-2 alpha)
- GNAI2 (G protein subunit alpha i2)
- RGS18 (regulator of G protein signaling 18)
- ST8
- AHR (aryl hydrocarbon receptor)
- GNAS (GNAS complex locus)
- VIPR1 (vasoactive intestinal peptide receptor 1)
- PTK2 (protein tyrosine kinase 2)
- PTPRK (protein tyrosine phosphatase receptor type K)
- ADCY2 (adenylate cyclase 2)
- RELA (RELA proto-oncogene, NF-kB subunit)
- PTPRU (protein tyrosine phosphatase receptor type U)
- PTPN13 (protein tyrosine phosphatase non-receptor type 13)
- FOS (Fos proto-oncogene, AP-1 transcription factor subunit)
- NR2F1 (nuclear receptor subfamily 2 group F member 1)
- PRKACA (protein kinase cAMP-activated catalytic subunit alpha)
- CTNNB1 (catenin beta 1)
- PPP2CA (protein phosphatase 2 catalytic subunit alpha)
- NHERF1 (NHERF family PDZ scaffold protein 1)
- HSP90AA1 (heat shock protein 90 alpha family class A member 1)
- PIK3CA (phosphatidylinositol-4,5-bisphosphate 3-kinase catalytic subunit alpha)
- CAV1 (caveolin 1)
- JAK1 (Janus kinase 1)
- TSHB (thyroid stimulating hormone subunit beta)
- PIK3R1 (phosphoinositide-3-kinase regulatory subunit 1)
- TSHR (thyroid stimulating hormone receptor)
- NCOR2 (nuclear receptor corepressor 2)
- OPRD1 (opioid receptor delta 1)
- CAV3 (caveolin 3)
- LHB (luteinizing hormone subunit beta)
- ADCY1 (adenylate cyclase 1)
- DRD2 (dopamine receptor D2)
- CRHR1 (corticotropin releasing hormone receptor 1)
- STAT3 (signal transducer and activator of transcription 3)
- AXIN2 (axin 2)
- GNAQ (G protein subunit alpha q)
- THRA (thyroid hormone receptor alpha)
- OPCML (opioid binding protein/cell adhesion molecule like)
- CCND1 (cyclin D1)
- CDX2 (caudal type homeobox 2)
- CTBP1 (C-terminal binding protein 1)
